Nfatc2
Mus musculus, miEAA, miRTarBase mature

microRNAs (9):
mmu-miR-467f, mmu-miR-466f-3p, mmu-miR-466q, mmu-miR-466i-3p, mmu-miR-466m-3p, mmu-miR-669f-3p, mmu-miR-466o-3p, mmu-miR-362-3p, mmu-miR-329-3p
